Organism: Rattus norvegicus
Source: Gene Ontology annotations
Aspect: biological process
Evidence codes: IBA biological aspect of ancestor; IDA direct assay; ISO sequence orthology

Genes annotated directly (5):
- Rrp8 (ribosomal RNA processing 8): involved in, IBA; ISO
- Suv39h1 (SUV39H1 histone lysine methyltransferase): involved in, ISO
- Sirt1 (sirtuin 1): involved in, ISO
- Kpna2 (karyopherin subunit alpha 2): involved in, IDA PMID:11988093
- Kpna2l1 (karyopherin subunit alpha 2 like 1): involved in, IDA PMID:11988093

Further genes annotated to more specific terms (6):
- Srf (serum response factor)
- Mlx (MAX dimerization protein MLX)
- Sik2 (salt-inducible kinase 2)
- Ogt (O-linked N-acetylglucosamine (GlcNAc) transferase)
- Kat2b (lysine acetyltransferase 2B)
- Mlxipl (MLX interacting protein-like)

GO term: regulation of transcription by glucose
Any process involving glucose that modulates the frequency, rate or extent or transcription.
Identifier: GO:0046015
Parent terms: is a regulation of DNA-templated transcription
Child terms with annotated genes: regulation of transcription from RNA polymerase II promoter by glucose (5); positive regulation of transcription by glucose (5); negative regulation of transcription by glucose (1)
